# BL2679 (PHLPP1)

Organism: Homo sapiens
Source: Harmonizome dataset NURSA Protein Complexes
Set type: protein complex
Association: protein-protein complex associations by identification of protein in complex recovered using IP-MS
Measurement: protein complex by immuno-precipitation followed by mass spectrometry

Genes (77):
APC PCBP1 TARDBP DDX41 SMARCA4 TOP2B SAMHD1 TUBA1C SMARCE1 IARS1 BCL7C TUBA3E CDC5L HSP90AA1 FLNA HSPA1B AKAP8 DDX39A PARP1 RFC2 TUBB EIF4A2 SMARCA2 DCD PCBP2
LMNA WDR48 HCFC1 DSG1 SMARCD1 EXOSC10 SMARCC2 MYH11 CPSF6 HSPA5 HNRNPM HSPA6 BRD7 HDAC1 MRE11 TJP2 NFX1 ARID2 DDB1 NBN SMARCC1 EIF3C PRPF40A PBRM1 EIF4A3
NUMA1 VIM PHLPP1 DDX17 PHLDA2 EPM2A XRCC6 PHF10 ACTG1 HSPA2 NUCLEOLIN TUBB2A NPM1 EEF1A1 POLR2E RIF1 HSPA8 CTNNA1 ACTL6A ACTG2 NES HSP90AB1 RAD50 TUBB6 MKI67
MYH9 TOP2A
